GO term: microtubule plus-end directed mitotic chromosome migration
Species: Mus musculus
Database: Gene Ontology annotations
Description: The cell cycle process in which chromosomes that are laterally attached to one or more mitotic spindle microtubules migrate towards the spindle equator via plus-end-directed movement along the microtubules. This process is part of mitotic metaphase plate congression.
Identifier: GO:0099606
Synonyms: plus-end directed chromosome gliding
Parent terms: is a microtubule-based movement; is a chromosome localization; is a establishment of localization in cell; is a establishment of organelle localization; is a mitotic cell cycle process; part of mitotic metaphase chromosome alignment
Aspect: biological process
Evidence codes: ISO sequence orthology

Genes annotated directly (1):
- Cenpe (centromere protein E): involved in, ISO
